Organism: Homo sapiens
Source: Enrichr library HMS LINCS KinomeScan
Set type: protein targets of a drug or compound
Resource: http://lincs.hms.harvard.edu/kinomescan/

Genes (11):
AURKC, DDR1, HIPK3, MK13, MP2K1, MP2K2, MYO3A, PIK3C2G, PIK3CA, PIK3CD, PTK6

Gene set: PD0325901
